Organism: Mus musculus
Source: MSigDB 2026.2.Mm, Mammalian Phenotype Ontology

Members (6):
- Ankrd1 (ankyrin repeat domain 1)
- Smn1 (survival motor neuron 1)
- Rela (Rela proto-oncogene, NFKB subunit)
- Fas (Fas cell surface death receptor)
- Ttc7 (tetratricopeptide repeat domain 7)
- Slc27a4 (solute carrier family 27 (fatty acid transporter), member 4)

Gene list: MP_EPIDERMAL_NECROSIS
morphological changes resulting from pathological death of the epidermal layer of skin; usually due to irreversible damage
Exact source: MP:0001220
